# GOBP_POSITIVE_REGULATION_OF_FATTY_ACID_TRANSPORT

Organism: Mus musculus
Source: MSigDB 2026.2.Mm, GO biological process

positive regulation of fatty acid transport

Members (27):
Il1b Cyp4f15 Erfe Fabp3 Il1a Oxt Pla2g6 Ntsr1 Map2k6 Sstr4 Mapk9 Acsl5 P2rx7 Tnfrsf11a Hrh3 Ptges Pla2r1 Tnfsf11 Acsl6 Acsl1 Avpr1b Pla2g3 Edn1 P2ry2 Mif
Pla2g10 Pla2g4a

Exact source: GO:2000193
